# mir-320

Organism: Homo sapiens
Source: miEAA, miRBase Family precursor

microRNAs (8):
- hsa-mir-320c-1
- hsa-mir-320e
- hsa-mir-320d-1
- hsa-mir-320c-2
- hsa-mir-320b-2
- hsa-mir-320b-1
- hsa-mir-320d-2
- hsa-mir-320a
